# cfa-miR-98

Organism: Canis lupus familiaris
Source: miRDB v6.0
Method: targets predicted by MirTarget, scored from 50 to 100; a score above 80 is most likely real

Predicted targets, score 80 to 90 (64):
- ZNF35 (zinc finger protein 35)
- FRAS1 (Fraser extracellular matrix complex subunit 1)
- RGS6 (regulator of G protein signaling 6)
- C25H8orf58 (chromosome 25 C8orf58 homolog)
- NPHP3 (nephrocystin 3)
- TIFA (TRAF interacting protein with forkhead associated domain)
- POLL (DNA polymerase lambda)
- FAXC (failed axon connections homolog, metaxin like GST domain containing)
- NGLY1 (N-glycanase 1)
- DDX19B (DEAD-box helicase 19B)
- PSD3 (pleckstrin and Sec7 domain containing 3)
- TTLL6 (tubulin tyrosine ligase like 6)
- KLK10 (kallikrein related peptidase 10)
- BIN3 (bridging integrator 3)
- TGFBR3 (transforming growth factor beta receptor 3)
- MARCHF9 (membrane associated ring-CH-type finger 9)
- DTX2 (deltex E3 ubiquitin ligase 2)
- ZNF322 (zinc finger protein 322)
- PPP1R15B (protein phosphatase 1 regulatory subunit 15B)
- MAPK8 (mitogen-activated protein kinase 8)
- SPPL2B (signal peptide peptidase like 2B)
- GPATCH3 (G-patch domain containing 3)
- KCTD21 (potassium channel tetramerization domain containing 21)
- RAB3GAP2 (RAB3 GTPase activating non-catalytic protein subunit 2)
- SEC16B (SEC16 homolog B, endoplasmic reticulum export factor)
- PROX2 (prospero homeobox 2)
- FNIP1 (folliculin interacting protein 1)
- ZNF512B (zinc finger protein 512B)
- ALOX12 (arachidonate 12-lipoxygenase, 12S type)
- LALBA (lactalbumin alpha)
- KLHDC8B (kelch domain containing 8B)
- RUMY1 (regulator of UNG2 and MKLN1 interacting yippee protein 1)
- IGF1R (insulin like growth factor 1 receptor)
- LIN28B (lin-28 homolog B)
- CPEB1 (cytoplasmic polyadenylation element binding protein 1)
- DNPH1 (2'-deoxynucleoside 5'-phosphate N-hydrolase 1)
- RAB11FIP4 (RAB11 family interacting protein 4)
- CNOT6L (CCR4-NOT transcription complex subunit 6 like)
- GNG5 (G protein subunit gamma 5)
- DMD (dystrophin)
- LRIG2 (leucine rich repeats and immunoglobulin like domains 2)
- IGF2BP2 (insulin like growth factor 2 mRNA binding protein 2)
- YOD1 (YOD1 deubiquitinase)
- MED6 (mediator complex subunit 6)
- DDX19A (DEAD-box helicase 19A)
- FAM135A (family with sequence similarity 135 member A)
- CEMIP2 (cell migration inducing hyaluronidase 2)
- E2F6 (E2F transcription factor 6)
- PALD1 (phosphatase domain containing paladin 1)
- RIMOC1 (RAB7A interacting MON1-CCZ1 complex subunit 1)
- KLHL38 (kelch like family member 38)
- PRTG (protogenin)
- ZBTB39 (zinc finger and BTB domain containing 39)
- CRYZL2 (crystallin zeta like 2)
- PHACTR3 (phosphatase and actin regulator 3)
- RPUSD3 (RNA pseudouridine synthase D3)
- NEMP1 (nuclear envelope integral membrane protein 1)
- GALE (UDP-galactose-4-epimerase)
- PRPF38B (pre-mRNA processing factor 38B)
- SEMA4F (ssemaphorin 4F)
- IL13 (interleukin 13)
- SOWAHA (sosondowah ankyrin repeat domain family member A)
- RGS16 (regulator of G protein signaling 16)
- DUSP22 (dual specificity phosphatase 22)

Predicted targets, score 90 to 100 (31):
ACTA1 ARHGEF38 ARID3C ATP8B4 C1H19orf47 CBX5 CLP1 COIL DORIP1 ERCC6 FASLG FBXL12 FNDC3A FRMD4B GATM HIC2 IGF2BP3 LRIG3 MAP4K3 MAPK6 NAP1L1 NHLRC3 PBX3 PGRMC1 PXT1
SLC4A9 SPRYD4 STARD13 TTLL4 XKR8 ZFYVE26

Transcript models since retired from RefSeq, score 80 or more (141):
XM_014119183 XM_014113990 XM_005630128 XM_005630843 XM_005633239 XM_014119210 XM_005618387 XM_014114613 XM_005620295 XM_014121604 XM_014106693 XM_005641029 XM_005635472 XM_005641552 XM_005615761 XM_543942 XM_014111349 XM_850079 XM_014120471 XM_005625561 XM_014107367 XM_005638154 XM_014107177 XM_005630513 XM_005638144
XM_014109701 XM_014120006 XM_014114179 XM_014109574 XM_847139 XM_005630146 XM_014111342 XM_005641032 XM_014119519 XM_014108288 XM_014119639 XM_005639968 XM_014110452 XM_014116766 XM_014117435 XM_014119516 XM_014112455 XM_844638 XM_003431802 XM_014108282 XM_005639970 XM_861041 XM_005639420 XM_005629164 XM_005641030
XM_538813 XM_005620658 XM_014109382 XM_014113509 XM_014120692 XM_014108899 XM_005640664 XM_005615249 XM_014122479 XM_005615252 XM_014117881 XM_014119517 XM_005638142 XM_014122355 XM_014107178 XM_005629564 XM_005641037 XM_014111347 XM_014120004 XM_546814 XM_014112872 XM_014116767 XM_014113989 XM_005628960 XM_005637569
XM_540181 XM_005638143 XM_005629163 XM_014112459 XM_005635322 XM_014111344 XM_014117818 XM_005641551 XM_005630126 XM_005636618 XM_014106692 XM_005630374 XM_005641038 XM_014111346 XM_003431985 XM_005615251 XM_005639910 XM_014111343 XM_014118169 XM_014116033 XM_005639911 XM_014113209 XM_014116031 XM_005615254 XM_005618389
XM_005623489 XM_005616568 XM_005628957 XM_014120005 XM_005621282 XM_005615256 XM_005632268 XM_005625590 XM_014107415 XM_014122106 XM_005620988 XM_014118106 XM_005616566 XM_005635321 XM_005620659 XM_014120003 XM_005640665 XM_005632267 XM_014118865 XM_014110449 XM_005628956 XM_014118107 XM_005640191 XM_005637483 XM_005630512
XM_014120352 XM_005640192 XM_849877 XM_014119515 XM_005615250 XM_005638522 XM_005630373 XM_005623609 XM_005628959 XM_014118125 XM_547027 XM_014114352 XM_848143 XM_014120470 XM_003433840 XM_005616569
